# positive regulation of GTPase activity

Organism: Mus musculus
Source: miEAA, miRPathDB GO Biological process mature

microRNAs (1):
- mmu-miR-710
